Organism: Homo sapiens
Source: miEAA, GO Annotations indirect mature

microRNAs (253):
hsa-miR-8053, hsa-miR-378a-3p, hsa-miR-3529-3p, hsa-miR-4767, hsa-miR-510-5p, hsa-miR-4505, hsa-miR-6734-5p, hsa-miR-4696, hsa-miR-339-5p, hsa-miR-99a-5p, hsa-miR-29b-1-5p, hsa-miR-7977, hsa-miR-151a-3p, hsa-miR-193b-3p, hsa-miR-653-3p, hsa-miR-6511a-5p, hsa-miR-4466, hsa-miR-586, hsa-miR-3118, hsa-miR-374c-3p, hsa-miR-186-5p, hsa-miR-3612, hsa-miR-10b-5p, hsa-miR-3187-5p, hsa-let-7e-5p,
hsa-miR-607, hsa-miR-192-5p, hsa-miR-518d-5p, hsa-miR-4448, hsa-miR-183-5p, hsa-miR-363-5p, hsa-miR-5186, hsa-miR-6876-5p, hsa-miR-627-3p, hsa-miR-744-5p, hsa-miR-129-1-3p, hsa-miR-652-3p, hsa-miR-6736-3p, hsa-miR-876-5p, hsa-miR-6791-3p, hsa-miR-4450, hsa-miR-7112-5p, hsa-miR-4476, hsa-miR-182-5p, hsa-miR-612, hsa-miR-519e-5p, hsa-miR-149-5p, hsa-miR-6888-5p, hsa-miR-6879-5p, hsa-miR-6778-3p,
hsa-miR-6753-5p, hsa-miR-5197-3p, hsa-miR-526a-5p, hsa-miR-6829-3p, hsa-miR-4436b-3p, hsa-miR-4722-5p, hsa-miR-940, hsa-miR-423-3p, hsa-miR-4433a-3p, hsa-miR-7152-5p, hsa-miR-215-5p, hsa-miR-665, hsa-miR-518c-5p, hsa-miR-15b-5p, hsa-miR-4521, hsa-miR-4649-5p, hsa-miR-4709-5p, hsa-miR-766-3p, hsa-miR-144-3p, hsa-miR-1290, hsa-miR-3977, hsa-miR-484, hsa-miR-4421, hsa-miR-6836-3p, hsa-miR-32-5p,
hsa-miR-564, hsa-miR-5695, hsa-miR-6884-5p, hsa-miR-4695-5p, hsa-miR-4755-3p, hsa-miR-578, hsa-miR-6860, hsa-miR-3133, hsa-miR-3918, hsa-miR-520d-5p, hsa-miR-4774-3p, hsa-miR-1208, hsa-miR-4420, hsa-miR-512-5p, hsa-miR-367-3p, hsa-miR-124-3p, hsa-miR-581, hsa-miR-363-3p, hsa-miR-6890-3p, hsa-miR-23b-3p, hsa-miR-125a-5p, hsa-miR-320a-3p, hsa-miR-181b-2-3p, hsa-miR-7113-5p, hsa-miR-125b-5p,
hsa-miR-646, hsa-let-7i-5p, hsa-miR-485-5p, hsa-miR-520a-3p, hsa-miR-8087, hsa-miR-335-5p, hsa-miR-1226-5p, hsa-miR-33a-3p, hsa-miR-6834-5p, hsa-miR-661, hsa-miR-372-3p, hsa-miR-5706, hsa-miR-373-3p, hsa-miR-15a-5p, hsa-miR-4484, hsa-miR-625-5p, hsa-miR-26b-5p, hsa-miR-877-5p, hsa-miR-16-5p, hsa-miR-3929, hsa-miR-660-3p, hsa-miR-1910-3p, hsa-miR-6748-3p, hsa-miR-302b-3p, hsa-let-7b-5p,
hsa-miR-6820-3p, hsa-miR-885-3p, hsa-miR-1911-3p, hsa-miR-4327, hsa-miR-615-3p, hsa-miR-520c-5p, hsa-miR-29b-2-5p, hsa-miR-302c-3p, hsa-miR-4284, hsa-miR-6804-5p, hsa-miR-4486, hsa-miR-520d-3p, hsa-miR-6735-5p, hsa-miR-5699-3p, hsa-miR-6745, hsa-miR-6760-3p, hsa-miR-598-3p, hsa-miR-6816-3p, hsa-miR-302e, hsa-miR-181b-5p, hsa-miR-6499-3p, hsa-miR-650, hsa-miR-8076, hsa-miR-3152-5p, hsa-miR-6512-3p,
hsa-miR-6849-3p, hsa-miR-3173-3p, hsa-miR-515-5p, hsa-miR-4468, hsa-miR-5189-5p, hsa-miR-3121-3p, hsa-miR-24-3p, hsa-miR-3127-5p, hsa-miR-4744, hsa-miR-519b-5p, hsa-miR-92b-3p, hsa-miR-520b-3p, hsa-miR-455-3p, hsa-miR-5787, hsa-miR-30a-5p, hsa-miR-1-3p, hsa-miR-1285-3p, hsa-miR-520e-3p, hsa-miR-181b-3p, hsa-miR-1972, hsa-miR-6839-5p, hsa-miR-155-5p, hsa-miR-4777-5p, hsa-miR-92b-5p, hsa-miR-4782-5p,
hsa-miR-6837-3p, hsa-miR-7844-5p, hsa-miR-4649-3p, hsa-miR-6516-5p, hsa-miR-6808-5p, hsa-miR-505-5p, hsa-miR-6893-5p, hsa-miR-3671, hsa-miR-1827, hsa-miR-6809-5p, hsa-miR-211-3p, hsa-miR-6729-5p, hsa-miR-518e-5p, hsa-miR-134-5p, hsa-miR-4721, hsa-miR-519d-5p, hsa-miR-4768-3p, hsa-miR-519a-5p, hsa-miR-4537, hsa-miR-7160-5p, hsa-miR-3167, hsa-let-7a-5p, hsa-miR-154-5p, hsa-miR-524-5p, hsa-miR-423-5p,
hsa-miR-5001-3p, hsa-miR-421, hsa-miR-4632-5p, hsa-miR-137-3p, hsa-miR-6891-5p, hsa-miR-769-5p, hsa-miR-16-1-3p, hsa-miR-760, hsa-miR-520c-3p, hsa-miR-2115-3p, hsa-miR-523-5p, hsa-miR-4428, hsa-miR-4522, hsa-miR-3164, hsa-miR-522-5p, hsa-miR-302a-3p, hsa-miR-1252-5p, hsa-miR-6720-5p, hsa-miR-3616-3p, hsa-miR-296-3p, hsa-miR-31-5p, hsa-miR-629-3p, hsa-miR-939-3p, hsa-miR-6779-3p, hsa-miR-193a-3p,
hsa-miR-4432, hsa-miR-302d-3p, hsa-miR-4478, hsa-miR-195-5p, hsa-miR-100-5p, hsa-miR-25-3p, hsa-miR-1229-3p, hsa-miR-6721-5p, hsa-miR-589-3p, hsa-miR-92a-3p, hsa-miR-378j, hsa-miR-219b-5p, hsa-miR-93-3p, hsa-miR-93-5p, hsa-miR-148a-3p, hsa-miR-1292-3p, hsa-miR-519c-5p, hsa-miR-3664-3p, hsa-miR-1247-3p, hsa-miR-1914-5p, hsa-miR-518f-5p, hsa-miR-4326, hsa-miR-675-5p, hsa-miR-3196, hsa-miR-6880-5p,
hsa-miR-7843-5p, hsa-miR-7112-3p, hsa-miR-3611

microRNA set: spindle pole centrosome (GO:0031616)
